sterol transport (GO:0015918)
Mus musculus, miEAA, GO Annotations indirect mature

microRNAs (12):
mmu-miR-129-5p mmu-miR-136-5p mmu-miR-3108-5p mmu-miR-344d-3p mmu-miR-344e-3p mmu-miR-362-5p mmu-miR-369-3p mmu-miR-374b-5p mmu-miR-410-3p mmu-miR-669f-3p mmu-miR-694 mmu-miR-9-5p
